Organism: Bos taurus
Source: Gene Ontology annotations
Aspect: biological process
Evidence codes: IBA biological aspect of ancestor; IEA electronic annotation

Genes annotated directly (3):
- CALHM1 (calcium homeostasis modulator 1): involved in, IEA
- RGS21 (regulator of G protein signaling 21): involved in, IEA
- TAS1R3 (taste 1 receptor member 3): involved in, IBA; IEA

GO term: sensory perception of umami taste
The series of events required to receive an umami taste stimulus, convert it to a molecular signal, and recognize and characterize the signal. Umami taste is the savory taste of meats and other foods that are rich in glutamates. This is a neurological process.
Identifier: GO:0050917
Synonyms: umami taste perception
Parent terms: is a sensory perception of taste
